Organism: Aspergillus nidulans FGSC A4
Source: Gene Ontology annotations
Aspect: biological process
Evidence codes: IEA electronic annotation

Genes annotated directly (2):
- ANIA_00874 (polynucleotide adenylyltransferase PAP1): involved in, IEA
- ANIA_08276 (Nrd1 complex RNA-binding subunit): involved in, IEA

Further genes annotated to more specific terms (13):
- ANIA_02153 (3' exoribonuclease family protein)
- ANIA_01319 (uncharacterized protein)
- ANIA_07665 (putative exosome complex subunit Rrp46)
- ANIA_03038 (rRNA 2'-O-methyltransferase fibrillarin-like protein)
- ANIA_00745 (rRNA 2'-O-methyltransferase fibrillarin family protein)
- cbf5 (pseudouridine synthase swoC)
- nop58 (RNA-processing protein NOP58)
- pxr1 (telomerase inhibitor/ribosome biogenesis protein PXR1)
- sik1 (snoRNP complex protein NOP56)
- ANIA_05001 (uncharacterized protein)
- ANIA_04617 (exosome non-catalytic core subunit RRP40)
- ANIA_10406 (exosome non-catalytic core subunit RRP4)
- ANIA_03812 (exosome non-catalytic core subunit SKI6)

GO term: sno(s)RNA 3'-end processing
Any process involved in forming the mature 3' end of a snoRNA family molecule, also referred to as an sRNA in Archaea.
Identifier: GO:0031126
Synonyms: sno(s)RNA 3' end processing
Parent terms: is a RNA 3'-end processing; is a sno(s)RNA processing
Child terms with annotated genes: box C/D sno(s)RNA 3'-end processing (6); box H/ACA sno(s)RNA 3'-end processing (1); poly(A)-dependent snoRNA 3'-end processing (6)
